pump
Homo sapiens, Harmonizome dataset GeneRIF Biological Term Annotations

Swollen region of the anterior foregut, posterior to the mouth and anterior to the liver; its walls form the jaws and gills. Kimmel et al, 1995.. The part of the vertebrate alimentary canal between the cavity of the mouth and the esophagus.nThe pharynx of Nematodes is an efficient pump and forces food into the intestines.|The part of the stomodeum between the mouth and the oesophagus. (Experimental Factor Ontology, EFO_0000836)

Set type: biological term
Association: gene-biological term associations from literature-supported statements describing functions of genes
Measurement: association by literature curation

Genes (62):
- SLC10A1 (solute carrier family 10 member 1)
- NHERF2 (NHERF family PDZ scaffold protein 2)
- CFTR (CF transmembrane conductance regulator)
- ABCB4 (ATP binding cassette subfamily B member 4)
- MCM7 (minichromosome maintenance complex component 7)
- MCM3 (minichromosome maintenance complex component 3)
- ATP1B1 (ATPase Na+/K+ transporting subunit beta 1)
- ABCC1 (ATP binding cassette subfamily C member 1 (ABCC1 blood group))
- MCM6 (minichromosome maintenance complex component 6)
- SLC9A3 (solute carrier family 9 member A3)
- PPIB (peptidylprolyl isomerase B)
- TCIRG1 (T cell immune regulator 1, ATPase H+ transporting V0 subunit a3)
- CLCN4 (Cl-/H+ antiporter 4)
- NR1H4 (nuclear receptor subfamily 1 group H member 4)
- ALDOB (aldolase, fructose-bisphosphate B)
- CYP7A1 (cytochrome P450 family 7 subfamily A member 1)
- CYP2C19 (cytochrome P450 family 2 subfamily C member 19)
- SGK1 (serum/glucocorticoid regulated kinase 1)
- MYO5B (myosin VB)
- ATP2C1 (ATPase secretory pathway Ca2+ transporting 1)
- MCM5 (minichromosome maintenance complex component 5)
- ABCG2 (ATP binding cassette subfamily G member 2 (JR blood group))
- CSF3 (colony stimulating factor 3)
- BCL2 (BCL2 apoptosis regulator)
- ABCC4 (ATP binding cassette subfamily C member 4 (PEL blood group))
- WFS1 (wolframin ER transmembrane glycoprotein)
- MCM2 (minichromosome maintenance complex component 2)
- TNF (tumor necrosis factor)
- ATP4B (ATPase H+/K+ transporting subunit beta)
- ADD1 (adducin 1)
- ATP6V1H (ATPase H+ transporting V1 subunit H)
- ATP6V0B (ATPase H+ transporting V0 subunit b)
- ABCC10 (ATP binding cassette subfamily C member 10)
- IGF1 (insulin like growth factor 1)
- ATP2B4 (ATPase plasma membrane Ca2+ transporting 4)
- SLC9A1 (solute carrier family 9 member A1)
- ADRB2 (adrenoceptor beta 2)
- ATP2A2 (ATPase sarcoplasmic/endoplasmic reticulum Ca2+ transporting 2)
- ATP6V0A4 (ATPase H+ transporting V0 subunit a4)
- SLC8A1 (solute carrier family 8 member A1)
- CHGA (chromogranin A)
- TPT1 (tumor protein, translationally-controlled 1)
- ABCB11 (ATP binding cassette subfamily B member 11)
- ATP2B1 (ATPase plasma membrane Ca2+ transporting 1)
- NFE2L2 (NFE2 like bZIP transcription factor 2)
- SLC1A3 (solute carrier family 1 member 3)
- ITGB3 (integrin subunit beta 3)
- GAST (gastrin)
- ATP1A3 (ATPase Na+/K+ transporting subunit alpha 3)
- CASK (calcium/calmodulin dependent serine protein kinase)
- SLC75A1 (solute carrier family 75 member 1)
- ATP6V1A (ATPase H+ transporting V1 subunit A)
- ATP1A1 (ATPase Na+/K+ transporting subunit alpha 1)
- HMOX1 (heme oxygenase 1)
- ABCB1 (ATP binding cassette subfamily B member 1)
- ATP2B2 (ATPase plasma membrane Ca2+ transporting 2)
- ABCC11 (ATP binding cassette subfamily C member 11)
- FXYD1 (FXYD domain containing ion transport regulator 1)
- MCM4 (minichromosome maintenance complex component 4)
- ATP6V0E1 (ATPase H+ transporting V0 subunit e1)
- FXYD2 (FXYD domain containing ion transport regulator 2)
- ATP1A2 (ATPase Na+/K+ transporting subunit alpha 2)
